Disease: male reproductive system disease
Species: Rattus norvegicus
Database: Alliance of Genome Resources disease annotations
Description: A reproductive system disease that affects male reproductive organs.
Identifier: DOID:48
Synonyms: male genital disease; male genital diseases
Parent terms: is a reproductive system disease; is a Male Urogenital Diseases
Child terms with annotated genes: epididymis disease (3); spermatic cord torsion (2); male infertility (202); varicocele (9); penile disease (69); sexual dysfunction (43); testicular disease (100); prostate disease (458); infertility (224); Male Genital Neoplasms (432); Sexually Transmitted Diseases (148)
Further genes annotated only to more specific terms: 904
Evidence codes: IEA electronic annotation

Associated genes (1):
- Wt1 (WT1 transcription factor): marker via orthology, IEA based on WT1 (Hsa)
